Organism: Homo sapiens
Source: KEA3, Cheng.KSIN library
Content: kinase-substrate interactions compiled by Cheng and colleagues

Substrates (26):
HDAC7 MBNL1 SRSF1 MDM4 RBM12 BAD GMEB1 PAXBP1 KHDRBS1 EGFR SMAD4 SPAG7 IRF3 MAP2K1 CBL MCM7 SAFB2 YWHAH CDK16 PCBP2 SETDB1 SUMO4 MTA1 ZYX SNRPE
SF3B1

Kinase: ARAF (A-Raf proto-oncogene, serine/threonine kinase)
